Organism: Homo sapiens
Source: Harmonizome dataset COMPARTMENTS Text-mining Protein Localization Evidence Scores
Set type: cellular component
Association: protein-cellular component associations from automated text-mining of biomedical literature
Measurement: association by text-mining

Genes (16):
- KSR2 (kinase suppressor of ras 2)
- FKBP1A (FKBP prolyl isomerase 1A)
- TARP (TCR gamma alternate reading frame protein)
- RBM10 (RNA binding motif protein 10)
- CALM3 (calmodulin 3)
- CALM2 (calmodulin 2)
- CALM1 (calmodulin 1)
- ADCYAP1 (adenylate cyclase activating polypeptide 1)
- ORAI1 (ORAI calcium release-activated calcium modulator 1)
- PPIA (peptidylprolyl isomerase A)
- HSF1 (heat shock transcription factor 1)
- STIM1 (stromal interaction molecule 1)
- NFAT5 (nuclear factor of activated T cells 5)
- PRNP (prion protein (Kanno blood group))
- REN (renin)
- TXN (thioredoxin)

Gene list: calcineurin complex
A heterodimeric calcium ion and calmodulin dependent protein phosphatase composed of catalytic and regulatory subunits; the regulatory subunit is very similar in sequence to calmodulin. (Gene Ontology, GO_0005955)
